Organism: Homo sapiens
Source: Harmonizome dataset PFOCR Pathway Figure Associations 2024
Set type: pathway
Association: protein-pathway associations extracted from figures in published literature
Measurement: association by literature curation

Genes (11):
- CEPT1 (choline/ethanolamine phosphotransferase 1)
- CHPT1 (choline phosphotransferase 1)
- G6PD (glucose-6-phosphate dehydrogenase)
- PC (pyruvate carboxylase)
- PCYT2 (phosphate cytidylyltransferase 2, ethanolamine)
- PGD (phosphogluconate dehydrogenase)
- PGLS (6-phosphogluconolactonase)
- PTDSS1 (phosphatidylserine synthase 1)
- PTDSS2 (phosphatidylserine synthase 2)
- RPE (ribulose-5-phosphate-3-epimerase)
- RPIA (ribose 5-phosphate isomerase A)

Gene list: PMC3159974__F4
Predicted synthetic lethal gene pairs in TCA cycle (A), phosphatidylserine biosynthesis (B) and pentose-phosphate pathway (C) (Pathway Figure Optical Character Recognition, )
Study: PMC3159974
Link: https://pfocr.wikipathways.org/figures/PMC3159974__F4.html
